autosomal recessive spinocerebellar ataxia 24
Xenopus tropicalis, Alliance of Genome Resources disease annotations

An autosomal recessive cerebellar ataxia that has material basis in homozygous or compound heterozygous mutation in the UBA5 gene on chromosome 3q22.1.

Identifier: DOID:0111615
Synonyms: SCAR24
Parent terms: is a autosomal recessive cerebellar ataxia
Evidence codes: IEA electronic annotation

Associated genes (1):
- uba5 (ubiquitin like modifier activating enzyme 5): implicated via orthology, IEA based on UBA5 (Hsa), Uba5 (Dme)
